Transcription factor: ZNF440 (zinc finger protein 440)
Species: Homo sapiens
Database: ChEA3 tissue library, prostate
Content: genes co-expressed with the factor in samples of this tissue

Co-expressed genes (300):
C8orf34 HELB CCDC125 ZNF506 ZNF562 TEX9 WTIP RPAP2 ZNF333 FAM241A ZNF445 FAM227A CA5B FRK TMEM45A ZNF493 ATXN3 FGF13 ACOT11 MIPOL1 NOPCHAP1 C4BPB SPEF2 AL023806.1 ALG11
RP11-10O17.1 RP11-455G16.1 KYNU CFLAR PCDHA4 ASB3 ZNF670-ZNF695 OLA1P3 ATP9B CYB5R4 KPNA5 CFAP54 FSIP2 PDE6A ZNF519 KLRD1 CACNB4 BLOC1S6 NIBAN3 SULT1B1 ASTN2 CLN5 ORC4 GSG1 TCAF2
RP11-307A17.2 WDPCP CPLANE1 KIR3DX1 AC073333.1 GTF2IRD2 ZNF431 SLC27A5 ABCA9 ZNF793 ZFP14 SMAD2 RP11-124L9.2 AC109486.1 HLA-DQA1 ODF2L SLC35E3 MYORG RPS6KA5 NEDD4 DPY19L2P2 TOGARAM2 CDKL5 ZNF347 TMEM212
CCDC122 ANKRD36 ERVW-1 C12orf76 AKR1B15 RP11-153M7.3 UGGT2 POU5F2 REL OPHN1 FAM221A SHPRH TBC1D8B TSSC2 KIAA1328 PLEKHA5 B4GALNT2 CCDC30 ZNF814 ZNF841 CYB5R5 HERC2P9 MTO1 NPIPB4 ZNF26
GADL1 SFT2D2 INTU EFHC1 MORC4 ZNF667 MCF2L2 KLF8 RGPD5 STK33 SPATA6L REV3L SLC14A2 ZNF37BP CRYBB2P1 ZNF470 GABPB2 EFCAB6 ALPK1 ARHGAP28 KCNE4 CATSPER2 ZNF891 TCTN1 LINC02898
ITK HOOK3 VPS13B MAGI2 AC008072.1 SMG1P7 EYS LRCH3 C4orf36 CAPS2 GYG2P1 INO80C MBD5 MTRFR CSPG4P12 ATP10B SLFN12L HTN1 RP11-437B10.1 AGO3 TET2 ADCY2 RP11-308D16.2 ZC3H11D CEP43
APOL4 DNAH7 TTC7B GALR1 ZNF587B FAM228B KCNV1 ZNF382 GK5 ZNF233 KLHL6 MPV17L HINFP C2CD3 ICA1L SHC4 CFAP69 RASGEF1B CEP112 GPALPP1 AC009060.1 KIAA2012 ZNF200 TPH2 XKR9
ZNF549 ZNF850 CNKSR3 CYSLTR1 MX2 ZNF224 RBM47 FAM47E ANKLE1 ZNF439 ASPA BAZ2B ARID1B SLC60A2 ARL17B NKTR PARP15 CHST12 HERC2P8 ZNF483 SBF2 ZNF417 MED9 ZSCAN30 TMEM67
TBCK WHAMMP3 MDM4 UNC80 LRRC57 HERC2P5 C5AR2 MACROD2 NPAP1 FBXL20 HYPK ACSM2A RP11-9J18.1 ZNF83 CDH8 BCAS3 ZNF675 ADAMTSL3 CTD-2245F17.3 NXNL2 ENOSF1 HYKK SPATA31G1 AP4S1 POLR2J3
N4BP2L2 ARHGEF38 PAPPA ZNF471 ZNF875 ZNF713 GLIPR1L2 HTN3 CATSPERG AHI1 PCDHGA8 ZNF426 WHAMMP2 ABCA6 UNC5C KLHL33 ARL10 RP5-1000K24.2 ZBTB25 FTO TMEM182 ZNF665 RILPL2 CACNA1A TVP23C
PPP2R2B ZNF587 ZNF277 IRGQ CCSER1 GARRE1 PCCA TRMT9B ZNF141 ZDHHC15 ZNF621 TIGD1 DIP2C-AS1 ANKRD36B ABCA5 ANKS4B ZNF8 ZNF331 PIGL INTS6 NPHP3 ZNF383 ZNF280D SRGAP3 TSPAN10
ZNF611 HLA-L ZNF844 AMN1 SLC1A6 LTO1 XAF1 SMG1P1 TNRC6B DRC8 AC017081.1 AC017081.3 EXOSC6 NT5DC3 POC1B GOLGA2P5 AL136097.1 AP000347.2 PTCHD1 ADAM32 SSTR2 CCDC66 MYO9A DOCK4 ADGRE2
